Organism: Homo sapiens
Source: miEAA, miRPathDB GO Molecular function mature

microRNAs (1):
hsa-miR-99a-5p

microRNA set: oxidoreductase activity acting on NAD(P)H
